superoxide metabolic process
Candidozyma auris, Gene Ontology annotations

The chemical reactions and pathways involving superoxide, the superoxide anion O2- (superoxide free radical), or any compound containing this species.

Identifier: GO:0006801
Synonyms: oxygen free radical metabolic process; oxygen free radical metabolism; superoxide free radical metabolic process; superoxide free radical metabolism; superoxide metabolism
Parent terms: is a reactive oxygen species metabolic process
Child terms with annotated genes: removal of superoxide radicals (5)
Aspect: biological process
Evidence codes: IEA electronic annotation

Genes annotated directly: acts upstream of or within, IEA (12):
CJI97_001314 B9J08_003869 SOD4 B9J08_004396 CJI97_000530 CJI97_001223 B9J08_000528 B9J08_001744 SOD6 CJI97_001670 CJI97_004459 CJI97_003941

Further genes annotated to more specific terms (3):
- B9J08_002920
- CJI97_001516
- B9J08_001090
